# regulation of kainate selective glutamate receptor activity (GO:2000312)

Organism: Homo sapiens
Source: miEAA, GO Annotations indirect mature

microRNAs (4):
- hsa-miR-3938
- hsa-miR-497-3p
- hsa-miR-5692a
- hsa-miR-6826-3p
